# Retinal ischemia

Organism: Homo sapiens
Source: Enrichr library DisGeNET
Set type: genes associated with a disease
Resource: https://www.disgenet.org

Genes (17):
FLT1 HIF1A HMOX1 LGALS3 LPA LPAR1 LY96 MMP9 NGB NRP2 P2RY1 PGF PTGER4 SERPINE1 SERPINF1 THY1 VEGFA
